platelet activating factor catabolic process
Macaca mulatta, Gene Ontology annotations

The chemical reactions and pathways resulting in the breakdown of platelet activating factor, 2-O-acetyl-1-O-octadecyl-sn-glycero-3-phosphocholine.

Identifier: GO:0062234
Synonyms: 2-O-acetyl-1-O-octadecyl-sn-glycero-3-phosphocholine catabolic process
Parent terms: is a glycerol ether catabolic process; is a platelet activating factor metabolic process; is a glycerophospholipid catabolic process
Aspect: biological process
Evidence codes: IEA electronic annotation

Genes annotated directly (2):
- LOC717517 (group 10 secretory phospholipase A2): involved in, IEA
- PLA2G7 (phospholipase A2 group VII): involved in, IEA
